Set: single-stranded DNA exodeoxyribonuclease activity (GO:0008297)
Species: Saccharomyces cerevisiae
Database: YeastEnrichr library GO Molecular Function 2018
Set type: genes annotated to a Gene Ontology molecular function

Genes (11):
EXO1, DIN7, EXO5, MKT1, DPB4, POL2, RAD27, POL31, POL32, DPB3, YEN1
